Organism: Xenopus tropicalis
Source: Gene Ontology annotations
Aspect: biological process
Evidence codes: IBA biological aspect of ancestor

Genes annotated directly (2):
- axin2 (axin 2): involved in, IBA
- LOC116406464: involved in, IBA

GO term: regulation of centromeric sister chromatid cohesion
Any process that modulates the frequency, rate or extent of sister chromatid cohesion in the centromeric region of a chromosome.
Identifier: GO:0070602
Synonyms: regulation of sister chromatid cohesion at centromere
Parent terms: is a regulation of sister chromatid cohesion
Regulates: regulates centromeric sister chromatid cohesion
